Organism: Rattus norvegicus
Source: Gene Ontology annotations
Aspect: biological process
Evidence codes: ISO sequence orthology

Genes annotated directly (1):
- Fabp1 (fatty acid binding protein 1): acts upstream of or within, ISO

Further genes annotated to more specific terms (14):
- Abhd12 (abhydrolase domain containing 12, lysophospholipase)
- Abhd12b (abhydrolase domain containing 12B)
- Abhd16a (abhydrolase domain containing 16A, phospholipase)
- Abhd16b (abhydrolase domain containing 16B)
- Abhd6 (abhydrolase domain containing 6, acylglycerol lipase)
- Awat2 (acyl-CoA wax alcohol acyltransferase 2)
- Dgat1 (diacylglycerol O-acyltransferase 1)
- Dgat2 (diacylglycerol O-acyltransferase 2)
- Dgat2l6 (diacylglycerol O-acyltransferase 2-like 6)
- Faah (fatty acid amide hydrolase)
- Mgll (monoglyceride lipase)
- Mogat2
- Mogat3
- Pla2g4a (phospholipase A2 group 4A)

GO term: monoacylglycerol metabolic process
The chemical reactions and pathways involving monoacylglycerol, any ester of glycerol in which any one of its hydroxyl groups has been acylated with a fatty acid, the other being non-esterified.
Identifier: GO:0046462
Synonyms: monoacylglycerol metabolism; monoglyceride metabolic process; monoglyceride metabolism
Parent terms: is a acylglycerol metabolic process
Child terms with annotated genes: monoacylglycerol biosynthetic process (7); monoacylglycerol catabolic process (7)
